Organism: Homo sapiens
Source: Enrichr library PanglaoDB Augmented 2021
Set type: marker genes of a cell type
Resource: https://panglaodb.se/

Genes (154):
ACTA2, ADAMTS12, ADAMTS2, ADAMTSL1, ADGRL4, ALPL, ANGPTL2, BDKRB2, BGLAP, BGN, BMP1, C1QTNF1, C1QTNF5, C1R, C1S, C5AR1, CALB1, CALD1, CCDC80, CCL11, CCN5, CD44, CDH11, COL11A1, COL11A2,
COL12A1, COL14A1, COL16A1, COL1A1, COL1A2, COL3A1, COL4A1, COL4A2, COL5A1, COL5A2, COL6A1, COL6A2, COL6A3, CX3CL1, CXCL12, CYP27B1, DCN, DKK3, DPT, EDNRA, EFEMP1, EFEMP2, EFNB2, EGFL6, EHD2,
EMP1, EPHB4, ESR1, F2R, FAM114A1, FAP, FAS, FBN1, FGFR1, FGFR2, FIBIN, FMOD, FN1, FNDC1, FOXO1, FSTL1, GJA1, GPER1, HIF1A, HMCN1, HSPG2, HTRA1, IBSP, IGFBP3, IGFBP5,
IGFBP7, IL33, INSR, ISLR, ITGA2, ITGA5, LAMA2, LAMB2, LMOD1, LOX, LRP1, LRP4, LRP5, LRRC15, LTBP2, LUM, MAGED1, MEDAG, MFAP4, MMP13, MMP14, MMP2, MRC2, MRGPRF, MXRA5,
MYL9, NF2, NLRP3, NNMT, NOD1, NOD2, NPNT, OLFML1, OLFML2B, OLFML3, OSMR, P2RX4, P2RX5, PALLD, PAMR1, PARD6G, PARVA, PCDH18, PDGFRA, PDGFRB, PENK, PHEX, PLCD4, PLPP3, PODN,
POSTN, PRRX1, PTH1R, RUNX2, SFRP4, SLC6A6, SNAI2, SOCS3, SOD3, SP7, SPARC, SPP1, SRPX2, SSC5D, SULF1, SVEP1, TAGLN, TEK, THBS2, THY1, TIMP3, TLR5, TNC, TNFRSF10A, TNFSF11,
TNS2, VCAM1, VDR, WNT5A

Gene set: Osteoblasts
